Inh L1 SST DEFB108B - Brain
Homo sapiens, Enrichr library HuBMAP ASCTplusB augmented 2022

Set type: marker genes of a cell type
Resource: https://hubmapconsortium.github.io/ccf-asct-reporter/

Genes (102):
- DRD1 (dopamine receptor D1)
- DACH2 (dachshund family transcription factor 2)
- EPHA6 (EPH receptor A6)
- MTUS2 (microtubule associated scaffold protein 2)
- C4orf50 (chromosome 4 open reading frame 50)
- PPP4R4 (protein phosphatase 4 regulatory subunit 4)
- CCDC85A (coiled-coil domain containing 85A)
- CAMK1G (calcium/calmodulin dependent protein kinase IG)
- DLG2 (discs large MAGUK scaffold protein 2)
- NRG3 (neuregulin 3)
- UBXN10 (UBX domain protein 10)
- DLGAP2 (DLG associated protein 2)
- CFAP221 (cilia and flagella associated protein 221)
- GABRA5 (gamma-aminobutyric acid type A receptor subunit alpha5)
- TRHDE (thyrotropin releasing hormone degrading enzyme)
- PWWP3B (PWWP domain containing 3B)
- NETO1 (neuropilin and tolloid like 1)
- SYN3 (synapsin III)
- KCNA4 (potassium voltage-gated channel subfamily A member 4)
- KCNG3 (potassium voltage-gated channel modifier subfamily G member 3)
- RAD51AP2 (RAD51 associated protein 2)
- COL25A1 (collagen type XXV alpha 1 chain)
- HTR2C (5-hydroxytryptamine receptor 2C)
- MAN1A2P1 (mannosidase alpha class 1A member 2 pseudogene 1)
- CTNNA2 (catenin alpha 2)
- LRFN5 (leucine rich repeat and fibronectin type III domain containing 5)
- SYT10 (synaptotagmin 10)
- SHANK2 (SH3 and multiple ankyrin repeat domains 2)
- HTR4 (5-hydroxytryptamine receptor 4)
- CDKL2 (cyclin dependent kinase like 2)
- CSRNP3 (cysteine and serine rich nuclear protein 3)
- KCNV1 (potassium voltage-gated channel modifier subfamily V member 1)
- TMEM232 (transmembrane protein 232)
- PCDH11X (protocadherin 11 X-linked)
- GLRA3 (glycine receptor alpha 3)
- SERTM1 (serine rich and transmembrane domain containing 1)
- FAT3 (FAT atypical cadherin 3)
- PAK3 (p21 (RAC1) activated kinase 3)
- RIMS2 (regulating synaptic membrane exocytosis 2)
- NPY5R (neuropeptide Y receptor Y5)
- CCKBR (cholecystokinin B receptor)
- NDST4 (N-deacetylase and N-sulfotransferase 4)
- ANO3 (anoctamin 3)
- DNAH6 (dynein axonemal heavy chain 6)
- HMGCLL1 (3-hydroxy-3-methylglutaryl-CoA lyase like 1)
- KCNB2 (potassium voltage-gated channel subfamily B member 2)
- ZMAT4 (zinc finger matrin-type 4)
- ST6GALNAC5 (ST6 N-acetylgalactosaminide alpha-2,6-sialyltransferase 5)
- CDH9 (cadherin 9)
- IL1RAPL2 (interleukin 1 receptor accessory protein like 2)
- ERC2 (ELKS/RAB6-interacting/CAST family member 2)
- ATRNL1 (attractin like 1)
- CNTN5 (contactin 5)
- KCNH7 (potassium voltage-gated channel subfamily H member 7)
- LRRC9 (leucine rich repeat containing 9)
- NPY1R (neuropeptide Y receptor Y1)
- CSMD3 (CUB and Sushi multiple domains 3)
- LRRC7 (leucine rich repeat containing 7)
- AGBL4 (AGBL carboxypeptidase 4)
- METTL24 (methyltransferase like 24)
- CREG2 (cellular repressor of E1A stimulated genes 2)
- NDST3 (N-deacetylase and N-sulfotransferase 3)
- KCTD16 (potassium channel tetramerization domain containing 16)
- DCLK3 (doublecortin like kinase 3)
- LRRTM4 (leucine rich repeat transmembrane neuronal 4)
- GPR149 (G protein-coupled receptor 149)
- HTR1E (5-hydroxytryptamine receptor 1E)
- AKAP5 (A-kinase anchoring protein 5)
- ZBBX (zinc finger B-box domain containing)
- DGKB (diacylglycerol kinase beta)
- DPP10 (dipeptidyl peptidase like 10)
- IQCJ (IQ motif containing J)
- RP11-707M1.1
- TAFA2 (TAFA chemokine like family member 2)
- KALRN (kalirin RhoGEF kinase)
- CDKL5 (cyclin dependent kinase like 5)
- GABRA4 (gamma-aminobutyric acid type A receptor subunit alpha4)
- HS6ST3 (heparan sulfate 6-O-sulfotransferase 3)
- FRMPD2 (FERM and PDZ domain containing 2)
- CFAP46 (cilia and flagella associated protein 46)
- SYT16 (synaptotagmin 16)
- MCHR2 (melanin concentrating hormone receptor 2)
- NXPH2 (neurexophilin 2)
- PCDH20 (protocadherin 20)
- HOOK1 (hook microtubule tethering protein 1)
- CDH8 (cadherin 8)
- KHDRBS2 (KH RNA binding domain containing, signal transduction associated 2)
- SERTAD4BP (SERTA domain containing 4B, pseudogene)
- ADAMTS19 (ADAM metallopeptidase with thrombospondin type 1 motif 19)
- CNTN3 (contactin 3)
- SLC22A10 (solute carrier family 22 member 10 (gene/pseudogene))
- CDH12 (cadherin 12)
- GRIN2B (glutamate ionotropic receptor NMDA type subunit 2B)
- CNTN4 (contactin 4)
- RBM11 (RNA binding motif protein 11)
- KCNH5 (potassium voltage-gated channel subfamily H member 5)
- CNTNAP2 (contactin associated protein 2)
- DNAI7 (dynein axonemal intermediate chain 7)
- COL24A1 (collagen type XXIV alpha 1 chain)
- GABRG3 (gamma-aminobutyric acid type A receptor subunit gamma3)
- ANO5 (anoctamin 5)
- OPRK1 (opioid receptor kappa 1)
